# positive regulation of translation

Organism: Homo sapiens
Source: Harmonizome dataset GO Biological Process Annotations 2015
Set type: biological process

Any process that activates or increases the frequency, rate or extent of the chemical reactions and pathways resulting in the formation of proteins by the translation of mRNA. (Gene Ontology, GO_0045727)

Genes (71):
- PTK2B (protein tyrosine kinase 2 beta)
- LARP4B (La ribonucleoprotein 4B)
- DAZ1 (deleted in azoospermia 1)
- RBMS3 (RNA binding motif single stranded interacting protein 3)
- THBS1 (thrombospondin 1)
- NSUN4 (NOP2/Sun RNA methyltransferase 4)
- EEF2 (eukaryotic translation elongation factor 2)
- LIN28A (lin-28 RNA binding posttranscriptional regulator A)
- PAIP1 (poly(A) binding protein interacting protein 1)
- MPV17L2 (MPV17 mitochondrial inner membrane protein like 2)
- CDK4 (cyclin dependent kinase 4)
- PIWIL2 (piwi like RNA-mediated gene silencing 2)
- DDX3X (DEAD-box helicase 3 X-linked)
- ELAVL1 (ELAV like RNA binding protein 1)
- ITGA2 (integrin subunit alpha 2)
- BARHL2 (BarH like homeobox 2)
- NCK1 (NCK adaptor protein 1)
- RPS6KB2 (ribosomal protein S6 kinase B2)
- CCL5 (C-C motif chemokine ligand 5)
- TNF (tumor necrosis factor)
- RBM3 (RNA binding motif protein 3)
- RXRA (retinoid X receptor alpha)
- POLR2D (RNA polymerase II subunit D)
- SAMD4A (sterile alpha motif domain containing 4A)
- PINK1 (PTEN induced kinase 1)
- UQCC2 (ubiquinol-cytochrome c reductase complex assembly factor 2)
- HNRNPD (heterogeneous nuclear ribonucleoprotein D)
- PABPC1 (poly(A) binding protein cytoplasmic 1)
- NPM1 (nucleophosmin 1)
- IMP3 (IMP U3 small nucleolar ribonucleoprotein 3)
- MTOR (mechanistic target of rapamycin kinase)
- RPS4X (ribosomal protein S4 X-linked)
- EIF5A2 (eukaryotic translation initiation factor 5A2)
- UCN (urocortin)
- NIBAN1 (niban apoptosis regulator 1)
- MAPK1 (mitogen-activated protein kinase 1)
- USP16 (ubiquitin specific peptidase 16)
- BCL3 (BCL3 transcription coactivator)
- PRR16 (proline rich 16)
- SOX4 (SRY-box transcription factor 4)
- RPS27L (ribosomal protein S27 like)
- UPF3A (UPF3A regulator of nonsense mediated mRNA decay)
- KHDRBS1 (KH RNA binding domain containing, signal transduction associated 1)
- EIF5A (eukaryotic translation initiation factor 5A)
- DAZL (deleted in azoospermia like)
- GUF1 (GTP binding elongation factor GUF1)
- CPEB3 (cytoplasmic polyadenylation element binding protein 3)
- POLR2G (RNA polymerase II subunit G)
- KRT17 (keratin 17)
- C1QBP (complement C1q binding protein)
- PPP1R15A (protein phosphatase 1 regulatory subunit 15A)
- EIF2B5 (eukaryotic translation initiation factor 2B subunit epsilon)
- CIRBP (cold inducible RNA binding protein)
- CD28 (CD28 molecule)
- ERBB2 (erb-b2 receptor tyrosine kinase 2)
- RPS6KB1 (ribosomal protein S6 kinase B1)
- UHMK1 (U2AF homology motif kinase 1)
- BOLL (boule RNA binding protein)
- YBX3 (Y-box binding protein 3)
- RPS9 (ribosomal protein S9)
- SERP1 (stress associated endoplasmic reticulum protein 1)
- UPF3B (UPF3B regulator of nonsense mediated mRNA decay)
- EIF5AL1 (eukaryotic translation initiation factor 5A like 1)
- PYM1 (PYM1 exon junction complex associated factor)
- COA3 (cytochrome c oxidase assembly factor 3)
- POLDIP3 (DNA polymerase delta interacting protein 3)
- UQCC1 (ubiquinol-cytochrome c reductase complex assembly factor 1)
- PASK (PAS domain containing serine/threonine kinase)
- IL6 (interleukin 6)
- LARP1 (La ribonucleoprotein 1, translational regulator)
- EIF4A3 (eukaryotic translation initiation factor 4A3)

Link: http://amigo.geneontology.org/amigo/term/GO:0045727
